Gene list: Perineurial cells - Skin
Species: Homo sapiens
Database: Enrichr library HuBMAP ASCTplusB augmented 2022
Set type: marker genes of a cell type
Resource: https://hubmapconsortium.github.io/ccf-asct-reporter/

Genes (102):
- GPIHBP1 (glycosylphosphatidylinositol anchored high density lipoprotein binding protein 1)
- BTNL9 (butyrophilin like 9)
- AVPR1A (arginine vasopressin receptor 1A)
- MYH11 (myosin heavy chain 11)
- CPA3 (carboxypeptidase A3)
- CLEC1A (C-type lectin domain family 1 member A)
- ACKR1 (atypical chemokine receptor 1 (Duffy blood group))
- FAM180B (family with sequence similarity 180 member B)
- LVRN (laeverin)
- RASL12 (RAS like family 12)
- ROBO4 (roundabout guidance receptor 4)
- ARHGEF15 (Rho guanine nucleotide exchange factor 15)
- FGD5 (FYVE, RhoGEF and PH domain containing 5)
- SEMA3G (semaphorin 3G)
- TIE1 (tyrosine kinase with immunoglobulin like and EGF like domains 1)
- F13A1 (coagulation factor XIII A chain)
- CCL14 (C-C motif chemokine ligand 14)
- PCDH12 (protocadherin 12)
- CD209 (CD209 molecule)
- RSPO1 (R-spondin 1)
- SPARCL1 (SPARC like 1)
- CLDN5 (claudin 5)
- MRC1 (mannose receptor C-type 1)
- MYCT1 (MYC target 1)
- MPEG1 (macrophage expressed 1)
- NOSTRIN (nitric oxide synthase trafficking)
- IGF1 (insulin like growth factor 1)
- IGSF10 (immunoglobulin superfamily member 10)
- ADH1B (alcohol dehydrogenase 1B (class I), beta polypeptide)
- GALNT16 (polypeptide N-acetylgalactosaminyltransferase 16)
- SCARA5 (scavenger receptor class A member 5)
- AQP1 (aquaporin 1 (Colton blood group))
- RAMP3 (receptor activity modifying protein 3)
- C1QTNF7 (C1q and TNF related 7)
- AOC3 (amine oxidase copper containing 3)
- DOC2B (double C2 domain beta)
- CD93 (CD93 molecule)
- CSF1R (colony stimulating factor 1 receptor)
- C7 (complement C7)
- ITIH5 (inter-alpha-trypsin inhibitor heavy chain 5)
- OLFML1 (olfactomedin like 1)
- NOTCH4 (notch receptor 4)
- FMO2 (flavin containing dimethylaniline monoxygenase 2)
- ELMOD1 (ELMO domain containing 1)
- VWF (von Willebrand factor)
- CA6 (carbonic anhydrase 6)
- ECSCR (endothelial cell surface expressed chemotaxis and apoptosis regulator)
- FABP4 (fatty acid binding protein 4)
- CMKLR1 (chemerin chemokine-like receptor 1)
- DIPK2B (divergent protein kinase domain 2B)
- CFH (complement factor H)
- RNASE1 (ribonuclease A family member 1, pancreatic)
- MUC1 (mucin 1, cell surface associated)
- BCL6B (BCL6B transcription repressor)
- MS4A2 (membrane spanning 4-domains A2)
- SHE (Src homology 2 domain containing E)
- CDH5 (cadherin 5)
- SLC60A1 (solute carrier family 60 member 1)
- MMP27 (matrix metallopeptidase 27)
- APLNR (apelin receptor)
- LRRC25 (leucine rich repeat containing 25)
- CILP (cartilage intermediate layer protein)
- MEOX2 (mesenchyme homeobox 2)
- A2M (alpha-2-macroglobulin)
- CMA1 (chymase 1)
- RGS5 (regulator of G protein signaling 5)
- NFAM1 (NFAT activating protein with ITAM motif 1)
- CP (ceruloplasmin)
- PLVAP (plasmalemma vesicle associated protein)
- CHRDL1 (chordin like 1)
- FOLR2 (folate receptor beta)
- ANGPTL1 (angiopoietin like 1)
- CCL21 (C-C motif chemokine ligand 21)
- COL14A1 (collagen type XIV alpha 1 chain)
- CD36 (CD36 molecule (CD36 blood group))
- TAL1 (TAL bHLH transcription factor 1, erythroid differentiation factor)
- ESAM (endothelial cell adhesion molecule)
- STAB1 (stabilin 1)
- CCL13 (C-C motif chemokine ligand 13)
- CD163 (CD163 molecule)
- ABCA8 (ATP binding cassette subfamily A member 8)
- RAI2 (retinoic acid induced 2)
- CD34 (CD34 molecule)
- EMCN (endomucin)
- SMPD3 (sphingomyelin phosphodiesterase 3)
- HSPA12B (heat shock protein family A (Hsp70) member 12B)
- TDRD10 (tudor domain containing 10)
- PECAM1 (platelet and endothelial cell adhesion molecule 1)
- SIGLEC1 (sialic acid binding Ig like lectin 1)
- LYVE1 (lymphatic vessel endothelial hyaluronan receptor 1)
- LILRB5 (leukocyte immunoglobulin like receptor B5)
- ADGRF5 (adhesion G protein-coupled receptor F5)
- TACR1 (tachykinin receptor 1)
- CGNL1 (cingulin like 1)
- SCARF1 (scavenger receptor class F member 1)
- SLCO2B1 (solute carrier organic anion transporter family member 2B1)
- STAC2 (SH3 and cysteine rich domain 2)
- GIMAP8 (GTPase, IMAP family member 8)
- GLDN (gliomedin)
- MGP (matrix Gla protein)
- FAM107A (family with sequence similarity 107 member A)
- CLEC14A (C-type lectin domain containing 14A)
